congenital anomalies of the kidney and urinary tract 3
Rattus norvegicus, Alliance of Genome Resources disease annotations

A congenital anomalies of the kidney and urinary tract that has material basis in heterozygous mutation in the NRIP1 gene on chromosome 21q11-q21.

Identifier: DOID:0051078
Synonyms: CAKUT3; congenital anomalies of kidney and urinary tract 3; NRIP1-related condition
Parent terms: is a congenital anomalies of the kidney and urinary tract
Evidence codes: IEA electronic annotation

Associated genes (1):
- Nrip1 (nuclear receptor interacting protein 1): implicated via orthology, IEA based on NRIP1 (Hsa)
